microRNA set: genomic imprinting (GO:0071514)
Species: Homo sapiens
Database: miEAA, GO Annotations indirect mature

microRNAs (28):
- hsa-miR-1247-3p
- hsa-miR-377-5p
- hsa-miR-3662
- hsa-let-7b-5p
- hsa-miR-192-5p
- hsa-miR-3689d
- hsa-miR-215-5p
- hsa-miR-4798-5p
- hsa-miR-610
- hsa-miR-6134
- hsa-miR-6880-5p
- hsa-miR-24-3p
- hsa-miR-4307
- hsa-miR-6799-5p
- hsa-miR-615-3p
- hsa-miR-6851-5p
- hsa-miR-1322
- hsa-miR-221-3p
- hsa-miR-1229-3p
- hsa-miR-6086
- hsa-miR-4746-3p
- hsa-miR-148a-5p
- hsa-miR-7847-3p
- hsa-miR-6740-5p
- hsa-miR-3140-3p
- hsa-miR-493-5p
- hsa-miR-567
- hsa-miR-8088
